Organism: Gallus gallus
Source: Gene Ontology annotations
Aspect: cellular component
Evidence codes: IBA biological aspect of ancestor; IEA electronic annotation

Genes annotated directly (3):
- ACTR10L (actin related protein 10-like): part of, IBA
- ACTR10 (actin related protein 10): part of, IBA
- ACTR1A (ARP1 actin-related protein 1 homolog A, centractin alpha): part of, IBA

Genes annotated directly: part of, IEA; IBA (4):
DCTN2 DCTN3 DCTN4 DCTN6

GO term: dynactin complex
A 20S multiprotein assembly of total mass about 1.2 MDa that activates dynein-based activity in vivo. A large structural component of the complex is an actin-like 40 nm filament composed of actin-related protein, to which other components attach.
Identifier: GO:0005869
Parent terms: is a microtubule associated complex; part of actin cytoskeleton
